Organism: Xenopus tropicalis
Source: Gene Ontology annotations
Aspect: biological process
Evidence codes: ISS sequence or structural similarity

Genes annotated directly (1):
- fmr1 (fragile X messenger ribonucleoprotein 1): acts upstream of or within, ISS

GO term: negative regulation of voltage-gated calcium channel activity
Any process that stops, prevents or reduces the frequency, rate or extent of voltage-gated calcium channel activity.
Identifier: GO:1901386
Synonyms: down regulation of depolarization-activated voltage gated calcium channel activity; down regulation of depolarization-activated voltage-gated calcium channel; down regulation of depolarization-activated voltage-gated calcium channel activity; down regulation of voltage gated calcium channel activity; down regulation of voltage-dependent calcium channel activity; down regulation of voltage-gated calcium channel activity
Parent terms: is a negative regulation of calcium ion transmembrane transporter activity; is a regulation of voltage-gated calcium channel activity
